Set: regulation of necrotic cell death (GO:0010939)
Species: Caenorhabditis elegans
Database: WormEnrichr library GO Biological Process 2018
Set type: genes annotated to a Gene Ontology biological process

Genes (14):
clp-1 dpy-23 dyn-1 inpp-1 lgg-1 pek-1 rme-1 snt-1 unc-104 unc-11 unc-116 unc-26 unc-57 vha-2
